GO term: cytokine receptor activity
Species: Sus scrofa
Database: Gene Ontology annotations
Description: Combining with a cytokine and transmitting the signal from one side of the membrane to the other to initiate a change in cell activity.
Identifier: GO:0004896
Parent terms: is a transmembrane signaling receptor activity; is a immune receptor activity
Child terms with annotated genes: interleukin-33 receptor activity (2); ciliary neurotrophic factor receptor activity (3); erythropoietin receptor activity (1); growth hormone receptor activity (3); interferon receptor activity (4); interleukin-1 receptor activity (6); interleukin-2 receptor activity (2); interleukin-4 receptor activity (1); interleukin-5 receptor activity (1); interleukin-6 receptor activity (2); interleukin-7 receptor activity (1); interleukin-9 receptor activity (1); interleukin-10 receptor activity (2); interleukin-11 receptor activity (4); oncostatin-M receptor activity (3); prolactin receptor activity (2); chemokine receptor activity (29); glial cell-derived neurotrophic factor receptor activity (3); interleukin-13 receptor activity (2); interleukin-17 receptor activity (6); leptin receptor activity (1); thrombopoietin receptor activity (1); interleukin-18 receptor activity (2); interleukin-15 receptor activity (2); interleukin-16 receptor activity (1); interleukin-22 receptor activity (2); interleukin-23 receptor activity (1)
Aspect: molecular function
Evidence codes: IBA biological aspect of ancestor; IEA electronic annotation

Genes annotated directly (1):
- CD44 (CD44 molecule): contributes to, IBA; IEA

Genes annotated directly: enables, IEA (19):
PRLR, CNTFR, LOC102161330, LOC100620339, IL6R, IL12B, IL9R, IL4R, IL2RB, EBI3, ME3, MPL, GHR, IL23R, EPOR, IL7R, CX3CR1, A0A8W4FK06, IL11RA

Genes annotated directly: enables, IBA (7):
IFNGR2, LOC100627648, F3, IL20RA, CRLF1, IL22RA2, IFNLR1

Genes annotated directly: enables, IEA; IBA (13):
CSF2RB, CSF3R, IFNGR1, IL12RB2, IL13RA1, IL13RA2, IL21R, IL2RG, IL5RA, IL6ST, LEPR, LIFR, OSMR

Genes annotated directly: enables, IBA; IEA (4):
NCK1, IL22RA1, CD74, IL31RA

Further genes annotated to more specific terms (50):
- CD4 (CD4 molecule)
- IL10RB (interleukin 10 receptor subunit beta)
- IL17RD (interleukin 17 receptor D)
- CCR1 (C-C motif chemokine receptor 1)
- IL1RAP (interleukin 1 receptor accessory protein)
- IL17RA (interleukin 17 receptor A)
- CCR6 (C-C motif chemokine receptor 6)
- CCR9 (C-C motif chemokine receptor 9)
- IL18R1 (interleukin 18 receptor 1)
- IL17RB (interleukin 17 receptor B)
- IFNAR2 (interferon alpha and beta receptor subunit 2)
- GFRA4 (GDNF family receptor alpha 4)
- IFNAR1 (interferon alpha and beta receptor subunit 1)
- CCR10 (C-C motif chemokine receptor 10)
- IL17REL (interleukin 17 receptor E like)
- CCRL2 (C-C motif chemokine receptor like 2)
- IL33R (interleukin 33 receptor)
- CXCR4 (C-X-C motif chemokine receptor 4)
- BDKRB2 (bradykinin receptor B2)
- CCR5 (C-C motif chemokine receptor 5)
- IL1RAPL2 (interleukin 1 receptor accessory protein like 2)
- CXCR5 (C-X-C motif chemokine receptor 5)
- GPR75 (G protein-coupled receptor 75)
- IL36R (interleukin 36 receptor)
- CCR4 (C-C motif chemokine receptor 4)
- IL1R1 (interleukin 1 receptor type 1)
- ACKR4 (atypical chemokine receptor 4)
- IL27RA (interleukin 27 receptor subunit alpha)
- GPR25 (G protein-coupled receptor 25)
- CCR7 (C-C motif chemokine receptor 7)
- CCR2 (C-C motif chemokine receptor 2)
- IL10RA (interleukin 10 receptor subunit alpha)
- IL18RAP (interleukin 18 receptor accessory protein)
- CXCR3 (C-X-C motif chemokine receptor 3)
- A0A5G2QVF6
- IL1R2 (interleukin 1 receptor type 2)
- GFRA2 (GDNF family receptor alpha 2)
- LOC100515345 (C-X-C chemokine receptor type 2)
- LOC100124654 (C-X-C chemokine receptor type 2)
- CCR8 (C-C motif chemokine receptor 8)
- ACKR2 (atypical chemokine receptor 2)
- XCR1 (X-C motif chemokine receptor 1)
- GPR35 (G protein-coupled receptor 35)
- CXCR6 (C-X-C motif chemokine receptor 6)
- ACKR3 (atypical chemokine receptor 3)
- MAS1 (MAS1 proto-oncogene, G protein-coupled receptor)
- ACKR1 (atypical chemokine receptor 1)
- CCR3 (C-C motif chemokine receptor 3)
- IL2RA (interleukin 2 receptor subunit alpha)
- CDC25C (cell division cycle 25C)
